PBK (PDZ binding kinase)
Homo sapiens, KEA3, PhosphoNetworks.rawKSI library

Content: substrates found on protein microarrays (PhosphoNetworks)

Substrates (45):
- ANKRD1 (ankyrin repeat domain 1)
- CBX1 (chromobox 1)
- CHGB (chromogranin B)
- CSRP3 (cysteine and glycine rich protein 3)
- CTTN (cortactin)
- ETV7 (ETS variant transcription factor 7)
- FGR (FGR proto-oncogene, Src family tyrosine kinase)
- GADD45A (growth arrest and DNA damage inducible alpha)
- HIRIP3 (HIRA interacting protein 3)
- MAGEA12 (MAGE family member A12)
- MAP2K7 (mitogen-activated protein kinase kinase 7)
- MDFI (MyoD family inhibitor)
- MDM4 (MDM4 regulator of p53)
- MLX (MAX dimerization protein MLX)
- MT-CO1 (mitochondrially encoded cytochrome c oxidase I)
- MTA1 (metastasis associated 1)
- MYRF (myelin regulatory factor)
- NELFA (negative elongation factor complex member A)
- NOC2L (NOC2 like nucleolar associated transcriptional repressor)
- NOL7 (nucleolar protein 7)
- NUP107 (nucleoporin 107)
- NUP133 (nucleoporin 133)
- OTUD7B (OTU deubiquitinase 7B)
- PHACTR3 (phosphatase and actin regulator 3)
- PHLDA2 (pleckstrin homology like domain family A member 2)
- PIK3C3 (phosphatidylinositol 3-kinase catalytic subunit type 3)
- POLA2 (DNA polymerase alpha 2, accessory subunit)
- PPP1R13L (protein phosphatase 1 regulatory subunit 13 like)
- PPP2R1B (protein phosphatase 2 scaffold subunit Abeta)
- PRNP (prion protein (Kanno blood group))
- PSMA6 (proteasome 20S subunit alpha 6)
- RBM17 (RNA binding motif protein 17)
- RBM46 (RNA binding motif protein 46)
- SMYD2 (SET and MYND domain containing 2)
- SNAI1 (snail family transcriptional repressor 1)
- SSBP3 (single stranded DNA binding protein 3)
- SSBP4 (single stranded DNA binding protein 4)
- TCEAL6 (transcription elongation factor A like 6)
- TFPT (TCF3 fusion partner)
- TRIM24 (tripartite motif containing 24)
- WWP1 (WW domain containing E3 ubiquitin protein ligase 1)
- ZCCHC8 (zinc finger CCHC-type containing 8)
- ZHX1 (zinc fingers and homeoboxes 1)
- ZNF20 (zinc finger protein 20)
- ZYX (zyxin)
